Physeter macrocephalus: curated Gene Ontology annotations
Source: UniProt-GOA
Evidence codes: ISS sequence or structural similarity

cytoplasm (cellular component, GO:0005737)
- SRY (Sex-determining region Y protein): located in, ISS

extracellular exosome (cellular component, GO:0070062)
- APOE (Apolipoprotein E): located in, ISS

extracellular matrix (cellular component, GO:0031012)
- APOE: located in, ISS

extracellular region (cellular component, GO:0005576)
- CK (Creatine kinase M-type): located in, ISS
- APOE: located in, ISS
- CGA (Glycoprotein hormones alpha chain): located in, ISS

extracellular vesicle (cellular component, GO:1903561)
- APOE: located in, ISS

follicle-stimulating hormone complex (cellular component, GO:0016914)
- CGA: part of, ISS

high-density lipoprotein particle (cellular component, GO:0034364)
- APOE: part of, ISS

intermediate-density lipoprotein particle (cellular component, GO:0034363)
- APOE: part of, ISS

low-density lipoprotein particle (cellular component, GO:0034362)
- APOE: part of, ISS

mitochondrial inner membrane (cellular component, GO:0005743)
- MT-ND4L (NADH-ubiquinone oxidoreductase chain 4L): located in, ISS
- MT-CYB (Cytochrome b): located in, ISS

multivesicular body, internal vesicle (cellular component, GO:0097487)
- APOE: located in, ISS

nuclear speck (cellular component, GO:0016607)
- SRY: located in, ISS

nucleus (cellular component, GO:0005634)
- SRY: located in, ISS

proton-transporting ATP synthase complex (cellular component, GO:0045259)
- MT-ATP8 (ATP synthase F(0) complex subunit 8): part of, ISS

respiratory chain complex I (cellular component, GO:0045271)
- MT-ND4L: part of, ISS

sarcoplasm (cellular component, GO:0016528)
- MB (Myoglobin): located in, ISS

very-low-density lipoprotein particle (cellular component, GO:0034361)
- APOE: part of, ISS

NADH dehydrogenase (ubiquinone) activity (molecular function, GO:0008137)
- MT-ND4L: enables, ISS

creatine kinase activity (molecular function, GO:0004111)
- CK: enables, ISS

follicle-stimulating hormone activity (molecular function, GO:0016913)
- CGA: enables, ISS

heparan sulfate proteoglycan binding (molecular function, GO:0043395)
- APOE: enables, ISS

heparin binding (molecular function, GO:0008201)
- APOE: enables, ISS

identical protein binding (molecular function, GO:0042802)
- APOE: enables, ISS

low-density lipoprotein particle receptor binding (molecular function, GO:0050750)
- APOE: enables, ISS

nitrite reductase activity (molecular function, GO:0098809)
- MB: enables, ISS

oxygen carrier activity (molecular function, GO:0005344)
- MB: enables, ISS

peroxidase activity (molecular function, GO:0004601)
- MB: enables, ISS

protein homodimerization activity (molecular function, GO:0042803)
- APOA1 (Apolipoprotein A-I): enables, ISS

G protein-coupled receptor signaling pathway (biological process, GO:0007186)
- CGA: involved in, ISS

cholesterol efflux (biological process, GO:0033344)
- APOE: involved in, ISS

chylomicron remnant clearance (biological process, GO:0034382)
- APOE: involved in, ISS

high-density lipoprotein particle assembly (biological process, GO:0034380)
- APOE: involved in, ISS

intermediate-density lipoprotein particle clearance (biological process, GO:0071831)
- APOE: involved in, ISS

lipoprotein biosynthetic process (biological process, GO:0042158)
- APOE: involved in, ISS

melanosome organization (biological process, GO:0032438)
- APOE: involved in, ISS

positive regulation of cholesterol efflux (biological process, GO:0010875)
- APOA1: involved in, ISS

positive regulation of phagocytosis (biological process, GO:0050766)
- APOA1: involved in, ISS

positive regulation of phospholipid efflux (biological process, GO:1902995)
- APOA1: involved in, ISS

positive regulation of steroid biosynthetic process (biological process, GO:0010893)
- CGA: involved in, ISS

protein stabilization (biological process, GO:0050821)
- APOA1: involved in, ISS

regulation of signaling receptor activity (biological process, GO:0010469)
- CGA: involved in, ISS

removal of superoxide radicals (biological process, GO:0019430)
- MB: involved in, ISS

response to heat (biological process, GO:0009408)
- CK: involved in, ISS

triglyceride-rich lipoprotein particle clearance (biological process, GO:0071830)
- APOE: involved in, ISS

very-low-density lipoprotein particle clearance (biological process, GO:0034447)
- APOE: involved in, ISS
